Organism: Homo sapiens
Source: HGNC gene groups

Members (6):
- SC5D (sterol-C5-desaturase)
- AGMO (alkylglycerol monooxygenase)
- CH25H (cholesterol 25-hydroxylase)
- FAXDC2
- MSMO1 (methylsterol monooxygenase 1)
- FA2H (fatty acid 2-hydroxylase)

Gene group: Fatty acid hydroxylase domain containing
Identifier: HGNC group 552
